# TEAD1 (TEA domain transcription factor 1) (part 3 of 4)

Organism: Homo sapiens
Source: UniBind robust binding sites
Method: ChIP-seq peaks with a well-placed motif match, within 1000 bases of a transcription start site; from most of the collection's experiments

Genes with a site, most supported first, continued:
RPL3P7, CCDC162P, ENSG00000286691, SLC60A2, SLC60A2-DT, ENSG00000229276, LINC02518, TSPYL1, GOPC, MCM9, AL137009.1, FAM184A, SMPDL3A, AL034349.1, PTPRK, ENSG00000289190, ENSG00000226149, AKAP7, RBM11P1, TBPL1, MAP7, ENSG00000230533, LINC02941, ADGRG6, ENSG00000288551,
RNA5SP222, ENSG00000289045, LRP11-AS1, RNU6-813P, SYNE1, ENSG00000217372, ENSG00000205625, ENSG00000220347, ARID1B, TMEM242, ENSG00000271040, LINC02901, RSPH3, TAGAP-AS1, LOC112267969, AL031121.3, ENSG00000261420, AL121935.1, ENSG00000291286, UNC93A, ENSG00000287883, LOC105375118, AC147651.3, ENSG00000225981, INTS1,
PSMG3, ELFN1, EIF3B, IQCE, RNF216P1, AIMP2, PMS2, RNU6-218P, CYTH3, RPSAP73, FAM86LP, LOC100533631, AC007128.2, SOSTDC1, AC010082.1, HDAC9, GSDME, ENSG00000234999, SPMIP4, SNX10, LINC02981, ENSG00000253552, EVX1, AC004080.1, AC005013.1,
SCRN1, MTURN, LOC105375216, RPS27P16, ENSG00000196295, ENSG00000281039, INMT, INMT-MINDY4, AC004691.1, ITPRID1, KBTBD2, FLJ20712, NCAPD2P1, RN7SL132P, RPS17P13, RALA, AC004837.4, ENSG00000237251, ENSG00000289403, LUARIS, ENSG00000241057, GCK, AC004854.2, AC004870.2, TNS3,
PKD1L1-AS1, SEC61G, SEC61G-DT, ENSG00000280890, ENSG00000213644, VN1R38P, AC073210.3, VKORC1L1, CRCP, ENSG00000290090, RABGEF1, AC027644.3, ENSG00000230295, ENSG00000291153, PMS2P4, TBL2, RFC2, RHBDD2, ENSG00000290729, SRRM3, SEMA3E, CROT, TP53TG1, ENSG00000273623, ENSG00000276185,
CFAP69, ENSG00000289836, LINC02932, AC079760.1, CYP51A1, GATAD1, TMBIM7P, AC000065.1, GNG11, ENSG00000219807, ZNF789, ZNF394, TAF6, CNPY4, TRAPPC14, PCOLCE, PCOLCE-AS1, VGF, PRKRIP1, SLC26A5, ENSG00000288914, ENSG00000289360, EFCAB10, AC004492.1, ENSG00000225935,
DLD, AC004014.1, FOXP2, CAV2, CAV2-DT, CAV1, AASS, ENSG00000234418, ENSG00000225795, CADPS2, NDUFA5, LOC105375483, ENSG00000236105, ENSG00000292309, FLNC, ENSG00000242162, SMO, CPA2, MESTIT1, COPG2, AC234644.2, LOC100506937, ENSG00000237821, EXOC4, NUP205,
CREB3L2-AS1, LOC124900243, LUC7L2, AC083880.1, RAB19, RNU4-74P, AC004918.4, SSBP1, WEE2-AS1, OR9A4, PRSS3P3, EPHA1, EPHA1-AS1, ZNF398, ENSG00000231397, AC073314.1, AOC1, SLC4A2, AGAP3, ENSG00000278998, INSIG1, INSIG1-DT, ESYT2, ENSG00000288985, ARHGEF10,
AC114550.2, MFHAS1, ENSG00000270966, ENSG00000227203, AC106845.1, SLC7A2, MTUS1-DT, CSGALNACT1-AS1, CSGALNACT1, POLR3D, MIR320A, PIWIL2, ENSG00000254064, ENSG00000253125, RHOBTB2, TNFRSF10C, PTK2B, CHRNA2, AC025871.2, EXTL3, MIR3148, LNCMB2, AC124067.4, EIF4EBP1, AP006545.3,
ASH2L, TACC1, AC103843.1, ENSG00000253186, ENSG00000289275, ENSG00000253455, ENSG00000253702, PCMTD1, ENSG00000228801, ALKAL1, AC022034.4, RGS20, LYN, ENSG00000288041, NKAIN3, ENSG00000285971, AC120042.2, RNA5SP268, C8orf34, SULF1, SLCO5A1, SLCO5A1-AS1, ENSG00000247570, AC111149.1, STAU2-AS1,
ELOC, RNU6-1300P, CRISPLD1, ENSG00000270866, LINC01109, PKIA, LOC124901966, SNX16, LINC02235, ENSG00000254380, COX6B1P6, DECR1, LOC124906712, OTUD6B, OTUD6B-AS1, RBM12B, RBM12B-DT, RBM12B-AS1, AC084346.1, NDUFAF6, CFAP418, CFAP418-AS1, ENSG00000270861, AP003472.2, AP000424.2,
RNU6-1092P, SLEAR, ZNF706, LOC124902079, LINC00536, EXT1, ENSG00000253819, DERL1, KLHL38, RNF139, RNF139-DT, TRIB1, MIR1208, GSDMC, CYRIB, ENSG00000253720, LOC124902027, ASAP1, LINC02055, PTK2, LOC124900270, MROH5, LOC124902031, TSNARE1, THEM6,
LNCOC1, ENSG00000253196, LY6S-AS1, GLI4, ZNF696, ENSG00000272172, MAFA, ENSG00000255050, ENSG00000181135, SACK1H, IQANK1, MIR4664, PARP10, ZNF251, ZNF34, RANBP6, GLDC, ACTG1P14, LINC01235, NFIB, LINC03041, FOCAD, FOCAD-AS1, CDKN2A, CDKN2B-AS1,
AL449423.1, TUSC1, AL451137.2, ANKRD18B, RPP25L, TESK1, ENSG00000288586, TLN1, SPAG8, SPAAR, IGFBPL1, ENSG00000291061, FRG1HP, LOC105376060, ENSG00000184523, AL512625.2, ENSG00000232815, ZNG1E, ANXA1, C9orf40, ENSG00000203321, PCA3, TLE1-DT, FRMD3-AS1, UBQLN1-AS1,
ENSG00000270166, LINC02872, LOC105376127, SPIN1, LINC02843, S1PR3, ENSG00000290645, ENSG00000225551, CENPP, NANS, PGAP4, TAL2, ENSG00000234323, CTNNAL1, TXN, SVEP1, ZNF483, RN7SL57P, PTBP3, KIF12, MIR455, WHRN, TNFSF15, ENSG00000274755, TRIM32,
ASTN2, MEGF9, PSMD5, RBM18, MRRF, STRBP, ENSG00000236643, RPL35, ARPC5L, GAPVD1, ZNF79, SH2D3C, LOC102723566, ST6GALNAC4, DPM2, LOC124902280, BBLN, ODF2, ENDOG, AL353803.4, RN7SL665P, FIBCD1, LAMC3, RALGDS, VAV2,
LINC02247, CAMSAP1, ENSG00000238058, TMEM250, CARD9, ENSG00000289701, SEC16A, C9orf163, DIPK1B, PTGDS, ENSG00000284341, RNF229, NRARP, DPH7, PLCXD1, SLC25A6, RN7SL578P, ENSG00000229083, TRAPPC2, GLRA2, MOSPD2, FANCB, ENSG00000285602, CA5BP1, SYAP1,
SH3KBP1, RPGR, MID1IP1, AF241728.2, ENSG00000238123, MIR222, RP2, ENSG00000188459, AC115618.2, ENSG00000279528, ENSG00000220125, CCDC120, MAGIX, MAGED2, ZXDB, BMI1P1, OPHN1, MIR676, ZMYM3, NONO, XIST, ENSG00000278039, RN7SL648P, ENSG00000226515, SH3BGRL,
HMGN5, FAM199X, NRK, COL4A5, MIR3978, TMEM255A, ENSG00000225689, ELF4, ENSG00000228089, HS6ST2, RTL8B, MMGT1, SLC9A6, ENSG00000291054, MCF2, NSDHL, CETN2, ZNF185, BGN, HAUS7, MECP2, CMC4, ENSG00000288258, VBP1, LINC01409,
PERM1, RNF223, PUSL1, MXRA8, CDK11B, FO704657.1, RER1, ENSG00000225931, PRXL2B, ENSG00000289610, ARHGEF16, ENSG00000227589, AL365330.1, RNF207, ENSG00000226944, ACOT7, AL031848.2, NOL9, TAS1R1, KLHL21, AL034417.4, ERRFI1, ENSG00000238290, RNU1-7P, ENSG00000232663,
CTNNBIP1, AL357140.4, UBE4B, RNU6-37P, RNU5E-1, AL021155.5, MFN2, AL096840.2, PDPN, ENSG00000235084, ENSG00000237301, DDI2, FBLIM1, SRARP, FAM131C, RNU1-1, AL137802.2, ENSG00000283773, CROCCP2, MFAP2, AL590644.1, PADI6, AL139254.3, CDA, PINK1,
EIF4G3, NBPF3, CELA3B, PNRC2, IL22RA1, IFNLR1, AL445648.1, SYF2, AL031432.4, ENSG00000261349, AL020996.3, ENSG00000252190, LOC124900433, PDIK1L, MAP3K6, FCN3, GPR3, ENSG00000228589, GMEB1, YTHDF2, AC092265.1, COL16A1, PTP4A2, FAM167B, MARCKSL1,
ENSG00000254553, ZBTB8B, AL031602.2, RNF19B, ENSG00000279179, MIR3605, ENSG00000233246, GJB4, LOC100128093, MNMIP1, EVA1B, MRPS15, CSF3R, YRDC, C1orf122, POU3F1, MIR3659HG, RRAGC, RRAGC-DT, RHBDL2, NDUFS5, RNU7-121P, CITED4, CTPS1, LOC128125817,
HIVEP3, SLC2A1, SLC2A1-DT, EBNA1BP2, CFAP57, ELOVL1, SZT2-AS1, MIR6735, PLK3, DYNLT4, BTBD19, ENSG00000290041, PPIAP36, ENSG00000281825, LRRC41, UQCRH, NSUN4, DMBX1, CYP4Z2P, CYP4A11, CYP4X1, CMPK1, FAF1, RPS2P8, TTC39A,
SLC25A6P3, ZYG11A, AC119428.2, RNU7-95P, IFT25, HNRNPA3P12, ENSG00000233203, USP24, ENSG00000260971, RN7SL713P, AL592431.1, ENSG00000238242, NFIA, L1TD1, KANK4, ANGPTL3, ROR1-AS1, DNAJC6, RNU6-387P, ENSG00000235200, DEPDC1, DEPDC1-AS1, LRRC7-AS1, AL513285.1, NEGR1,
ERICH3, ENSG00000230863, MSH4, ST6GALNAC3, PIGK, ENSG00000289212, LINC01781, PRKACB, SPATA1, GNG5, BCL10, ENSG00000223653, PKN2-AS1, LOC105378842, GBP4, AC099063.4, ENSG00000284637, AC099063.1, LRRC8C, LRRC8C-DT, ENSG00000271949, ENSG00000229067, EPHX4, ENSG00000289483, SNORD21,
ENSG00000223745, SLC44A3-AS1, ENSG00000235501, TLCD4-RWDD3, LINC01787, UBE2WP1, PLPPR5, PLPPR4, SLC35A3, AC118553.1, ENSG00000283761, SLC71A1, ENSG00000288826, TRMT13, LOC101928334, S1PR1, ENSG00000225938, LOC100131348, ENSG00000224550, VAV3, SORT1, AMPD2, GNAT2, ALX3, ENSG00000273373,
ENSG00000232791, KCND3, MRPL53P1, MOV10, PPM1J, LRIG2, LRIG2-DT, DENND2C, AMPD1, NRAS, ENSG00000229101, NHLH2, TENT5C, ENSG00000235595, ENSG00000223804, ENSG00000290569, RNVU1-28, GPHRA, NBPF25P, PDZK1, HJV, ENSG00000287978, ENSG00000180867, GJA5, GPHRB,
AC245100.1, LOC124904411, MTMR11, CTSK, RNU6-884P, CDC42SE1, MLLT11, PIP5K1A, AL391069.1, AL589765.7, AL450992.2, RPTN, LCE1E, IVL, LINC01527, SPRR1B, S100A12, MIR6737, AL358472.3, MIR5698, TPM3, UBE2Q1-AS1, ADAR, GBA1, CLK2,
HCN3, ENSG00000223503, ENSG00000203761, GON4L, PMF1, PMF1-BGLAP, PAQR6, RHBG, MIR9-1HG, GPATCH4, ENSG00000272068, BCAN, AL590666.4, ENSG00000286151, OR10J6P, CRPP1, DUSP23, ENSG00000287040, ENSG00000279430, USF1, ENSG00000289121, ADAMTS4, NDUFS2, APOA2, MPZ,
FCGR3A, RPS23P9, HSD17B7, RGS5-AS1, RPS2P10, UCK2, STYXL2, MPC2, DCAF6, RPL34P1, LINC00626, ATP1B1, CCDC181, ENSG00000224896, FMO1, ENSG00000231424, FMO4, CYCSP53, VAMP4, LOC124900454, METTL13, TNFSF4, PRDX6, AL139142.1, SLC9C2,
ENSG00000270084, LINC02803, ENSG00000224968, RALGPS2, ENSG00000273062, TDRD5, KIAA1614-AS1, Metazoa_SRP, ZNF648, RNASEL, RGS16, RGS8, ENSG00000271269, AL449223.1, APOBEC4, AL078645.1, LOC100129573, ENSG00000285847, ENSG00000286378, TPR, ODR4, ENSG00000228238, ENSG00000228687, ZNF101P2, CDC73,
AL138778.1, CFHR4, ENSG00000235748, ENSG00000237861, LOC124904478, PTPRC-AS1, NR5A2, LINC00862, KIF14, TMEM9, TNNI1, ENSG00000223774, ARL8A, PTPN7, ADIPOR1, ENSG00000224671, LINC01353, BTG2, BTG2-DT, ATP2B4, ZC3H11A, ZBED6, ETNK2, ERLNC1, GOLT1A,
NFASC, LEMD1, LEMD1-DT, BLACAT1, RAB7B, ENSG00000226945, PFKFB2, C4BPB, AL445493.3, CD46, ENSG00000226843, ENSG00000227887, MIR205, TRAF3IP3, AL034351.3, RCOR3, NTRAS, NEK2, NEK2-DT, LPGAT1, LPGAT1-AS1, GARIN4, ENSG00000213036, LOC124904778, USH2A,
GPATCH2, SPATA17, RRP15, EPRS1, RAB3GAP2, MTARC2, MIA3, DISP1, SEPTIN7P13, RN7SKP49, RNU6-1008P, CNIH4, DNAH14, MIXL1, ENSG00000275406, LINC01641, RPS18P3, SNAP47, GUK1, AL353593.3, TRIM11, AL139288.1, H2BC27P, ENSG00000215811, ENSG00000229840,
ENSG00000288862, ACTA1, NUP133, ENSG00000223635, ENSG00000229367, GALNT2, CAPN9, TTC13, ARV1, ENSG00000229228, AL161640.1, LINC01132, ENSG00000289377, TOMM20, RBM34, ENSG00000289114, RPL23AP23, RPL35P1, RGS7, LOC124904601, AL359764.3, ENSG00000272865, ENSG00000224727, ADSS2, CATSPERE,
CNST, AHCTF1, ENSG00000290124, OR11L1, ENSG00000229703, PGBD2, MIR5699, LARP4B, WDR37, LOC124902532, PITRM1, AL357833.1, AL450322.1, MIR6078, LINC00703, AC022535.3, AL365356.1, ENSG00000270427, SDCBPP1, LOC105376387, ENSG00000270811, ITIH5, LOC124902542, SFTA1P, CELF2,
UPF2, MIR548Q, OPTN, CCDC3, ENSG00000289266, ENSG00000228330, ENSG00000234091, ENSG00000229751, ENSG00000275001, AC069023.1, ENSG00000235020, CACNB2, ARL5B, NEBL, ENSG00000231920, MIR1915HG, MIR1915, C10orf67, C10orf67-AS1, ARHGAP21, LINC00836, RNU6-490P, MASTL, YME1L1, LRRC37A6P,
AL355501.1, LOC124902403, DNM1P17, LYZL2, ENSG00000233825, AL353600.2, PARD3, AL117336.1, AL603824.1, GJD4, HSD17B7P2, LINC00839, ZNF33B, LOC105378268, ENSG00000226808, LINC02658, ZNF22-AS1, ZNF22, CEP164P1, OR13A1, ZFAND4, LINC00842, ENSG00000289299, AC245041.2, AC068898.2,
TMEM273, C10orf71, ENSG00000236208, HMGB1P50, CHAT, WASHC2EP, AC069547.2, RPLP1P10, AC025038.1, ARID5B, EGR2, ENSG00000289487, JMJD1C-AS1, AL592466.1, CTNNA3, DNA2, HKDC1, FAM241B, PPA1, PCBD1, MCU, MIR4676, ECD, FAM149B1, AC073389.1,
SYNPO2L-AS1, AL596247.1, AC018511.1, AC018511.2, DUSP29, ENSG00000232437, AC010997.3, ZNF503-AS2, AL589863.2, ENSG00000233871, AL356753.1, TMEM254, ENSG00000230091, AL096706.1, ENSG00000288918, ENSG00000271880, ENSG00000272734, AL136982.7, AGAP11, BMS1P3, AL157893.2, ENSG00000285257, ATAD1, CFL1P1, ANKRD22,
AL157394.3, MTND5P42, ENSG00000286795, RPL11P4, ENSG00000232805, FFAR4, SLC35G1, AL389885.1, ENTPD1, BLNK, TLL2, PIK3AP1, MIR607, ARHGAP19, ARHGAP19-SLIT1, HOGA1, ENSG00000249967, LOXL4, MIR1287, HPS1, HPS1-AS1, ENSG00000289758, ENSG00000232230, PHB1P9, BLOC1S2,
PAX2, MIR608, LZTS2, SFXN3, NPM3, GBF1, ENSG00000235266, CALHM2, ENSG00000234699, CFAP58, CFAP58-DT, GPAM, ENSG00000279315, HABP2, UBE2V1P5, GFRA1, ENSG00000258114, AC022395.1, AL139407.1, MIR4681, INPP5F, RN7SL846P, AL391425.1, AC025947.1, FAM24B,
C10orf88B, ABRAXAS2, C10orf90, ENSG00000223528, C10orf143, MIR6743, SIRT3, PSMD13, SIGIRR, LMNTD2-AS1, CDHR5, KRTAP5-2, CTSD, AC068580.1, ENSG00000250644, IGF2, AC132217.2, LOC105376520, TSSC4, KCNQ1, AC127526.5, NUP98, STIM1, OR52J3, ENSG00000236248,
TRIM34, TRIM22, OR56B1, CCKBR, LOC283299, CASC23, TUB, EIF4G2, ENSG00000254957, RASSF10, ENSG00000254670, RNU6-593P, SAAL1, ENSG00000255254, HPS5, LDHA, SPTY2D1, MRGPRX2, ENSG00000255308, LGR4-AS1, MIR8087, ENSG00000254489, PAX6, DEPDC7, EHF,
AC090692.2, LDLRAD3, ENSG00000254562, LINC02759, TTC17, HSD17B12, AC134775.1, AC010768.4, AC068385.1, FREY1, ENSG00000289990, DGKZ, AMBRA1, CKAP5, LRP4-AS1, LRP4, AC021573.1, ENSG00000271350, CELF1, ENSG00000254780, OR4C48P, GTF2IP11, OR5M7P, ENSG00000290752, ENSG00000254979,
MIR130AHG, MIR130A, CLP1, MED19, TMX2, TMX2-CTNND1, BTBD18, ENSG00000290827, OR5BC1P, AP003557.2, ENSG00000255299, LPXN, ENSG00000289621, ENSG00000270929, OOSP1, MS4A3, TMEM109, TMEM109-DT, ENSG00000256196, SLC15A3, RNU6-933P, MYRF, ENSG00000289268, SCGB2A1, TUT1,
ENSG00000255508, ZBTB3, MIR6748, SLC3A2, SNHG1, ENSG00000271100, SPINDOC, MARK2, MACROD1, STIP1, ENSG00000289486, TRPT1, NUDT22, LINC02723, MIR192, BATF2, CAPN1-AS1, POLA2, ENSG00000285816, AP000944.6, CDC42EP2, MIR612, FAUP4, OVOL1, AP001107.3,
ENSG00000289560, RNU4-39P, RBM14, RBM14-RBM4, SSH3, CLCF1, ENSG00000256514, PPP1CA, PTPRCAP, MIR6752, ENSG00000283257, ALDH3B2, NDUFA3P2, ENSG00000250508, TPCN2, AP003071.1, SHANK2-AS3, NADSYN1, ENSG00000248903, KRTAP5-11, FOLR3P1, AP002761.2, P2RY6, PLEKHB1, DNAJB13,
ENSG00000256098, CHRDL2, SLCO2B1, ARRB1, GDPD5, ENSG00000255326, UVRAG, ENSG00000204529, ENSG00000290785, OMP, INTS4, NARS2, ENSG00000250257, LOC124902727, RNU6-560P, ENSG00000254502, PRSS23, OR7E2P, FZD4-DT, ENSG00000279836, LOC100420680, ENSG00000279701, ENSG00000278929, RNU6-1135P, ENSG00000279733,
LOC101929174, NAALAD2, ENSG00000278980, HEPHL1, ENSG00000288789, RNA5SP346, ENSG00000255502, TMEM123, MMP20, LOC100421658, CASP4LP, AP003173.1, CWF19L2, ELMOD1, PPP2R1B, CRYAB, DLAT, IL18, ENSG00000254638, BCO2, PLET1, LOC100132686, ENSG00000257070, HTR3B, NNMT,
NXPE1, LINC02703, APOA1, ENSG00000234268, IL10RA, SMIM35, TMEM25, ENSG00000255239, H2AX, NLRX1, MCAM, THY1, LOC105369527, TRIM29, SORL1-AS1, MIR100, CLMP, LINC02727, GRAMD1B, ENSG00000254449, ENSG00000290668, OR10D3, OR8G1, TMEM218, ENSG00000289631,
LOC403312, CHEK1, ENSG00000288907, AP000821.1, ENSG00000278215, KIRREL3-AS3, LINC02725, BARX2, ENSG00000240121, RN7SL778P, LINC02873, ENSG00000254842, SNX19, LINC02743, AP004550.1, LINC02684, SLC6A12, ENSG00000242444, FERRY3, RAD51AP1, AC007848.2, TNFRSF1A, NOP2, ENSG00000111671, ATN1,
MIR141, MIR200C, MIR200CHG, C1S, CLSTN3, FOXJ2, AC092745.4, ENSG00000280345, MFAP5, A2ML1, ENSG00000214826, LOC374443, KLRF2, LINC02366, RNU7-60P, LINC01252, BCL2L14, APOLD1, GPRC5A, HEBP1, HTR7P1, AC023790.2, RNU6-590P, AC010168.2, H4C16,
SMCO3, ERP27, ENSG00000256627, AC007528.1, LMO3, ZKSCAN7P1, PLEKHA5, LINC02955, IRAG2, AC087239.1, ENSG00000289928, LMNTD1, AC023051.1, RNU4-54P, FAR2, PPIAP44, ENSG00000291251, SINHCAF, RESF1, ENSG00000255760, ENSG00000244743, AC087311.2, RNU6-472P, ENSG00000256986, AK6P2,
ENSG00000257237, ENSG00000286576, PRICKLE1, PUS7L, IRAK4, TMEM117, ANO6, RN7SL246P, AC004466.2, VDR, COL2A1, ENSG00000279875, ZNF641, AC090115.1, DDX23, WNT1, TMBIM6, TMT1A, TAMALIN, OR7E47P, KRT81, MYG1, MYG1-AS1, TARBP2, MAP3K12,
NPFF, ATP5MC2, HOXC12, ENSG00000274817, ENSG00000277129, HOTAIR, ENSG00000273049, MIR196A2, HOXC9, AC012531.1, CMARR, AC023794.5, AC079310.1, ORMDL2, SARNP, ENSG00000237493, IKZF4, CS, ENSG00000257303, RN7SL809P, HSD17B6, PRIM1, MIR1228, ENSG00000242990, CDK4,
CYP27B1, ENSG00000257953, LOC101060021, RPS6P22, ENSG00000257146, TAFA2, ENSG00000200814, PPM1H, AVPR1A, ENSG00000255642, RXYLT1-AS1, AC079866.2, XPOT, AC078962.2, RASSF3-AS1, RASSF3, MIR548C, MIR548Z, AC078962.3, ENSG00000255866, LINC02454, HMGA2-AS1, MIR6074, RNA5SP362, CAND1,
LINC02420, AC078777.1, ENSG00000251301, AC020656.2, LYZ, YEATS4, FRS2, CNOT2, PRANCR, TSPAN8, ZFC3H1, THAP2, RAB21, AC089984.1, TRHDE, ENSG00000236333, ATXN7L3B, AC025257.1, LOC100130268, GLIPR1L1, AC121761.2, NAP1L1, OSBPL8, ENSG00000257526, CSRP2,
AC124784.1, AC079030.1, MYF5, SLC6A15, LRRIQ1, TSPAN19, MGAT4C, AC010196.1, ENSG00000257912, AC079598.1, DUSP6, AC024909.1, ENSG00000139323, POC1B-GALNT4, ENSG00000257725, ENSG00000258224, ENSG00000257345, LOC105369908, LOC124900325, ENSG00000257512, MRPL42, CEP83, CEP83-DT, ENSG00000236349, LOC100287148,
USP44, PGAM1P5, NTN4, ENSG00000257878, RN7SKP11, ENSG00000258846, MIR1251, TMPO, TMPO-AS1, ENSG00000258033, AC084398.2, LINC02401, UQCC6, TXNRD1, C12orf75-AS1, PRDM4, WSCD2, SART3, ISCU, DAO, USP30, RNU4-32P, MVK, MMAB, RN7SL441P,
AC084876.1, ATP2A2, ENSG00000289311, RN7SL769P, PPP1CC, PHETA1, ENSG00000258373, ENSG00000257624, NAA25, TBX3, TBX3-AS1, AC009804.2, FBXW8, TAOK3, LINC00934, TRIAP1, GATC, ENSG00000289401, AC069234.1, SPPL3, ENSG00000286493, P2RX4, ENSG00000286586, B3GNT4, CLIP1,
CCDC62, CDK2AP1, SNRNP35, AC145423.2, AC145423.3, TMED2, ENSG00000247373, GTF2H3, EIF2B1, ENSG00000279527, LOC124903045, LOC100419701, AC079949.1, AC079949.5, LOC100420119, LINC02418, ENSG00000279146, STX2, ENSG00000280217, ENSG00000226356, ENSG00000280150, ENSG00000280287, GOLGA3, ENSG00000279466, ZNF268,
GJA3, GJB6, XPO4, ENSG00000235438, MIPEPP3, LOC101928764, ENSG00000230022, LINC00327, LOC124903135, SPATA13, RNF6, ENSG00000229609, ENSG00000289569, ENSG00000237637, BRCA2, ZAR1L, N4BP2L2, MAB21L1, CCNA1, NDE1P2, ALG5, LINC00547, ENSG00000229437, RN7SKP2, SUGT1P3,
MTRF1, VWA8, VWA8-AS1, ENSG00000226519, ENSG00000289852, TSC22D1, NUFIP1, GPALPP1, AL359706.1, AL359880.1, AL157369.1, INTS6-AS1, ENSG00000279677, ALG11, MIR1297, PCDH17, LINC02338, TARDBPP2, RNA5SP31, KLF5, ENSG00000261553, ENSG00000223458, FBXL3, MYCBP2-AS1, AC001226.1,
SCEL, NDFIP2, NDFIP2-AS1, AL158064.1, AL445255.1, SLITRK5, MIR4500HG, LINC00373, ENSG00000233211, GPC5, RPL21P112, CLDN10, DZIP1, ENSG00000234267, RN7SKP8, AL445223.1, MIR623, ENSG00000285448, ENSG00000234354, NALCN, ITGBL1, ENSG00000227248, LIG4, ENSG00000229938, ARHGEF7,
AL139384.2, ATP11A-AS1, ENSG00000235280, CHAMP1, OSGEP, RNASE9, ENSG00000259060, ENSG00000258810, HNRNPC, METTL3, SALL2, TRAV5, ENSG00000289723, TRAV29DV5, TRAV30, TRAV33, TRAJ31, TRAJ8, TRAJ7, DAD1, OR6J1, CARMIL3, RNF31, PSME2, NFATC4,
AL110292.1, MIR4307HG, ENSG00000286479, RPS27AP4, ENSG00000278587, AL161851.2, BAZ1A-AS1, AL133304.1, LINC00639, FBXO33, LOC105370460, ENSG00000258636, ENSG00000289436, ENSG00000258998, FKBP3, FANCM, RPS29, RN7SL1, ENSG00000214900, TXNDC16, ENSG00000258993, AL365295.2, AL359792.1, MIR4308, FDPSP3,
TBPL2, RPL13AP3, AL355073.1, LINC02284, LOC124903324, LINC00216, TIMM9, KIAA0586, JKAMP, L3HYPDH, DHRS7, SIX1, LINC03033, LINC01303, KCNH5, WDR89, LOC105370532, SYNE2, ESR2, AL161756.1, MTHFD1, AKAP5, HSPA2-AS1, PPP1R36, ENSG00000288779,
CHURC1-FNTB, CHURC1, ENSG00000214759, ENSG00000259078, AL355076.2, ATP6V1D, EIF2S1, MIR5694, RN7SL706P, RN7SL108P, AL133313.1, ENSG00000258531, GALNT16, AL359317.1, SLC39A9, ERH, SLC10A1, LOC124900353, RNU2-51P, ADAM21, SYNJ2BP, SYNJ2BP-COX16, SIPA1L1, RGS6, AC004828.2,
AC004828.1, RBM25, RIOX1, ACOT1, ACOT6, DNAL1, PTGR2, ENSG00000258653, LOC100419503, DLST, ENSG00000258740, FLVCR2, FLVCR2-AS1, AF111169.1, LINC01629, ENSG00000243225, ENSG00000289347, CIPC, ENSG00000259164, ZDHHC22, RN7SL587P, ALKBH1, SLIRP, AC009396.1, ENSG00000258829,
ENSG00000258675, AL356807.1, ENSG00000258814, ENSG00000283627, AL357093.1, FOXN3-AS2, PSMC1, LINC02321, FBLN5, LGMN, ITPK1, AL132642.1, LOC105370635, SERPINA9, SERPINA3, CLMN, LINC02292, SNHG10, SCARNA13, ENSG00000259084, ENSG00000277468, BDKRB1, LINC01550, AL132719.1, CCDC85C,
ENSG00000258560, SNORD114-14, SNORD114-16, SNORD114-15, ENSG00000225746, SNORD114-26, SNORD114-25, AL355836.4, DYNC1H1, ZNF839, LINC02323, TRAF3, PPP1R13B, PPP1R13B-DT, ATP5MJ, GPR132, ENSG00000279495, CRIP2, TMEM121, ENSG00000253755, IGHD2-21, IGHD3-16, IGHD4-17, AC246787.2, IGHD2-15,
IGHVIII-5-2, IGHV3-20, IGHV3-21, ENSG00000254045, IGHV4-80, TUBGCP5, SNORD115-41, GABRB3, GABRA5, OCA2, ENSG00000259300, LCIIAR, ENSG00000259720, CHRNA7, ARHGAP11A, ARHGAP11A-SCG5, GREM1, GREM1-AS1, SLC12A6, MIR3942, AC021351.1, TMCO5A, ENSG00000175779, LOC105370777, FSIP1,
LOC105370941, GPR176, BMF, AC020658.5, CCDC9B, RPL9P27, RMDN3, GCHFR, PPP1R14D, INO80, LOC105370791, MIR626, EHD4-AS1, ENSG00000258461, TTBK2, RN7SL487P, MAP1A, ELL3, SERF2, AC009996.1, ENSG00000259742, SHF, ENSG00000259354, LOC105370802, LOC124900371,
MYEF2, DUT, SECISBP2L, DTWD1, FAM227B, USP8, RNA5SP395, ENSG00000259773, AP4E1, ENSG00000273674, MIR7973-1, MIR7973-2, ENSG00000259241, TMOD2, LYSMD2, AC090971.1, ENSG00000259709, WDR72, UNC13C, RSL24D1, RAB27A, DNAAF4, DNAAF4-CCPG1, ENSG00000285805, RN7SL568P,
HMGB1P33, AC090518.1, ZNF280D, LINC03065, MINDY2, MINDY2-DT, AC090515.5, CCNB2, ICE2, RORA-AS1, RORA, GOLGA2P11, MIR190A, AC103740.2, CA12, ENSG00000259459, ENSG00000243403, MTFMT, RASL12, DENND4A, SCARNA14, RPL9P25, SNORD16, SNORD18A, AC093334.1,
AAGAB, CALML4, ENSG00000260007, CORO2B, ENSG00000271232, NOX5, GLCE, AC027237.4, RPLP1, THSD4, CT62, NPTN, CD276, STOML1, CSK, MIR4513, ULK3, AC105020.6, ENSG00000187812, ENSG00000291009, ENSG00000259581, ENSG00000287503, ETFA, SCAPER, AC090181.2,
IDH3A, ENSG00000259562, ENSG00000259474, ENSG00000279235, RNU6-380P, MEX3B, UBE2Q2P2, AC103876.1, HDGFL3, ZNF592, ALPK3, PDE8A, AKAP13, MFGE8, RLBP1, ENSG00000279708, ENSG00000241362, IDH2, ENSG00000259685, TTLL13, ENSG00000261147, ENSG00000214433, LOC105370969, RCCD1, ENSG00000258384,
RGMA, LETR1, SCDAL, AC022523.1, PGPEP1L, LOC105371022, SPATA41, CHSY1, ENSG00000279970, PCSK6, PCSK6-AS1, LOC124903567, ENSG00000183909, DDX11L10, HBAP1, LUC7L, ENSG00000206168, FAM234A, AXIN1, NME4, AL023881.1, PIGQ, ENSG00000282907, WDR24, METRN,
LMF1, UBE2I, AC120498.9, CRAMP1, IFT140, SPSB3, ZNF598, TRAF7, SNHG19, PRSS22, AC003965.2, FLYWCH1, AC004233.3, TNFRSF12A, CLDN6, BICDL2, IL32, ZNF213, ZNF213-AS1, ENSG00000279330, AC006111.2, TFAP4, GLIS2-AS1, RN7SL850P, NUDT16L1,
ENSG00000266994, EEF2KMT, AC026458.2, MIR8065, AC005774.2, ENSG00000260289, CARHSP1, AC012178.1, MTCO3P24, MTND4LP24, ENSG00000262322, MTND3P13, NUBP1, ENSG00000289073, DEXI, ENSG00000260488, AC109597.2, LINC02130, ENSG00000279415, ENSG00000280265, TMC5, AC130456.4, CCP110, UMOD, ACSM1,
ENSG00000275908, ENSG00000290192, OTOA, UQCRC2, AC092119.2, POLR3E, CDR2, CDR2-DT, USP31, COG7, LOC124903667, UBFD1, EARS2, LCMT1, LCMT1-AS1, GSG1L, NUPR1, ENSG00000289754, NPIPB8, AC109460.4, TMEM219, TAOK2, FIMP1, MYL11, ZNF48,
ZNF771, SNORA80C, ENSG00000261680, FBRS, RNU6-1043P, ORAI3, ENSG00000261487, HSD3B7, STX4, AC009088.2, ITGAM, AC093520.1, AC026471.1, ENSG00000260724, RARRES2P6, RARRES2P9, RARRES2P10, GPT2, DNAJA2, DNAJA2-DT, NETO2, ABCC11, SIAH1, ZNF423, AC007728.3,
SALL1, LOC105371256, AC007333.2, CHD9NB, CHD9, AC007342.1, AC007496.1, AC106738.1, MIR3935, AC009102.1, MT1X, ENSG00000259827, NUP93, NUP93-DT, ADGRG3, NDRG4, ENSG00000260851, TK2, AC010542.4, E2F4, CENPT, ENSG00000263126, RNU6-359P, DPEP2NB, AC020978.7,
SLC7A6, RNU4-30P, AC126773.6, CYB5B, NOB1, WWP2, EXOSC6, ENSG00000279815, CHST4, AC099508.1, LDHD, AC009054.1, CNTNAP4, AC010528.2, ENSG00000287694, VN2R10P, ADAMTS18, AC025284.1, KRT8P22, AC079414.1, ENSG00000260479, AC022166.2, ATMIN, PPIAP51, ENSG00000279476,
CEDORA, CRISPLD2, AC092377.1, AC092127.1, GINS2, CLMB, IRF8, ENSG00000268804, AC135012.2, ENSG00000289423, LOC101928708, AC134312.4, ZFPM1-AS1, SNAI3, ENSG00000261226, ACSF3, ANKRD11-DT, CHMP1A, SPATA33, CDK10, VPS9D1, ZNF276, ENSG00000262708, NXN, SMG6,
SRR, TSR1, ENSG00000289388, ENSG00000272911, RAP1GAP2-AS1, SPNS3, SPNS2, ENSG00000229782, CXCL16, VMO1, GLTPD2, USP6, BACC1, ELP5, CTDNEP1, TNK1, NLGN2, TMEM256, ENSG00000262481, TMEM102, TNFSF12, TNFSF12-TNFSF13, SENP3, WRAP53, TP53,
ENSG00000279174, NDEL1, AC005695.2, CFAP52, STX8, AC005291.2, MYH8, RPL21P122, HS3ST3B1, ENSG00000230647, NCOR1, LRRC75A, LOC124903940, AC098850.1, AC127537.1, SHMT1, PRPSAP2, ENSG00000265126, LOC105371574, ALDH3A2, AC115989.1, USP22, ENSG00000266885, AC005697.3, NLK,
SUPT6H, SDF2, AC010761.3, PROCA1, ENSG00000239256, RNU6-711P, ENSG00000264031, SSH2, AC023389.1, AC011840.2, ATAD5, ENSG00000265743, AC079915.1, ENSG00000278977, MIR193A, AC003101.2, AC004253.2, ENSG00000265574, PSMD11, ENSG00000280245, H2BN1, SPACA3, ENSG00000266535, ASIC2, LOC101060119,
AC015911.2, RASL10B, TAF15, AC015849.2, TBC1D3H, MRM1, ENSG00000275839, DUSP14, AC243571.2, DDX52, GPR179, RNA5SP440, PCGF2, SPMAP1, AC006441.1, MIR6779, ENSG00000266048, FBXL20, AC005288.1, PPP1R1B, STARD3, PGAP3, SNORD124, RPL23AP75, KRT223P,
AC004231.3, KRTAP3-1, KRTAP2-2, KRTAP4-12, KRTAP4-5, KRTAP29-1, KRT41P, MIR6510, KRT17, KRT42P, ENSG00000278954, AC125257.2, C17orf113, ENSG00000267658, STAT5A, COASY, AC100793.2, VPS25, CNTD1, COA3, AOC3, TMEM106A, ARL4D, CFAP97D1, CCDC43,
ENSG00000279879, AC005180.2, NMT1, ARHGAP27, LINC02210, WNT3, GOSR2, ENSG00000261886, ENSG00000262633, EFCAB13, NPEPPS, TBKBP1, PNPO, ENSG00000234494, MIR1203, SKAP1, HOXB-AS3, HOXB3, HOXB6, AC091133.1, ENSG00000251550, ENSG00000240995, AC091180.5, AC006487.2, AC027801.3,
ITGA3, ENSG00000250282, RSAD1, RPL5P33, AC005920.3, LINC01982, MTCO1P40, AC007638.1, ENSG00000261882, AKAP1, AKAP1-DT, LOC101927557, VEZF1, SRSF1, ENSG00000266086, ENSG00000279069, ENSG00000285897, SEPTIN4-AS1, SMG8, RNFT1, RNFT1-DT, HEATR6, ENSG00000267416, AC025048.1, INTS2,
EFCAB3, MARCHF10-AS1, AC005821.2, MARCHF10, MARCHF10-DT, ENSG00000265262, AC005828.4, DCAF7, ENSG00000288894, PSMC5, FTSJ3, ERN1, ENSG00000289957, TEX2, RNU7-115P, ENSG00000284242, CACNG4, ENSG00000289877, ENSG00000279361, PRKAR1A, LINC01482, ENSG00000283376, ABCA5, LINC01483, LINC02097,
SLC39A11, AC097641.2, VCF1, MTNAP1, CPSF4L, CDC42EP4, LINC00469, BTBD17, CD300A, RAB37, FDXR, JPT1, AC011933.4, TMEM94, LLGL2, ACOX1, TEN1, TEN1-CDK3, GALR2, ST6GALNAC2, LOC105274304, MIR636, LINC02080, SEC14L1, SNHG20
